Gene set: MHH-CALL-4
Species: Homo sapiens
Database: Harmonizome dataset COSMIC Cell Line Gene CNV Profiles
Description: disease: leukemia, pre-B cell (Cell Line Ontology, CLO_0007717)
Set type: cell line
Association: gene-cell line associations by copy number variation of gene across cell lines
Measurement: copy number variation by microarray

Low copy number (8):
LINC00221, LINC00226, TRA, TRGC2, TRAC, TRDC, ADAM6, TARP
